# lethal congenital contracture syndrome 12

Organism: Caenorhabditis elegans
Source: Alliance of Genome Resources disease annotations
Evidence codes: IEA electronic annotation

A lethal congenital contracture syndrome characterized by onset in utero that results in death in utero or during the perinatal period unless there is significant medical intervention, including mechanical ventilation and parenteral/ tube-feeding; however these patients also die in infancy or in the first years of life that has material basis in homozygous mutation in the dystonin gene on chromosome 6p12.

Associated genes (1):
- vab-10 (Calponin-homology (CH) domain-containing protein;GAR domain-containing protein;Microtubule-actin cross-linking factor 1;Nesprin-1;Spectrin beta chain): implicated via orthology, IEA based on DST (Hsa)

Identifier: DOID:0061268
Parent terms: is a lethal congenital contracture syndrome
